BL3693 (DLGAP5)
Homo sapiens, Harmonizome dataset NURSA Protein Complexes

Set type: protein complex
Association: protein-protein complex associations by identification of protein in complex recovered using IP-MS
Measurement: protein complex by immuno-precipitation followed by mass spectrometry

Genes (173):
POLR1D, PRDX4, POLR1B, CNOT9, HSP90AB1, RFC5, RPA2, MRGBP, WRNIP1, RUVBL2, HNRNPU, HNRNPH2, HNRNPK, RBM39, ATXN1L, POLDIP3, DDX3X, ELOC, TUBB6, GTF2H1, DDX56, ELOB, SART1, RFC1, TOP2B,
FLYWCH2, HNRNPR, RPS14, NOLC1, DDX3Y, CIC, HNRNPA3, TARDBP, MSH6, SF3B3, STAT5A, TYW5, POLR2E, SNRPD2, POLR1A, TCOF1, PRDX1, SKP1, DDX5, SMC1A, TUBB4B, MAGED2, FUS, NUMA1, ELP2,
PTBP1, H2BC10, EWSR1, CHERP, ZC3H18, RUVBL1, PRC1, DDX46, TOP2A, WTAP, WDR82, RFC3, H4C16, WDHD1, TUBA1B, PTGER1, PNO1, PNKP, YWHAG, DDB1, HNRNPH3, TPX2, ABCF1, RACGAP1, SRRM1,
DCD, HNRNPM, DLGAP5, NOP10, PARP1, LIG3, HSPA8, RFC4, COIL, HSPA5, TAF10, BLM, HRNR, EFTUD2, RPS3, WDR36, NONO, PRPF8, CDC5L, SF3B2, DDX23, ERH, RPLP0, PRPF31, TRIM21,
GATAD2A, CDK9, MED22, PRPF40A, EEF1A2, DHX9, CCT2, TUBA3E, DMAP1, HSPA1B, WDR43, ANXA2, DUS3L, SPATS2, KPNB1, PCBP2, PCBP1, MKI67, HNRNPA1, SFPQ, RBM25, FNBP4, NR3C1, DSG1, SNRPN,
FLG2, CD2BP2, LMNA, EIF2S1, ETS2, H2AC8, ACTC1, UBTF, RFC2, CCAR2, KIFC1, GTF2H3, ACTB, TAF15, HSPA6, GTF2H2B, MATR3, COPZ1, FHL3, FKBP15, KIF18A, AHNAK, SNRNP200, TBL3, HNRNPAB,
VCP, GTF3C2, FBL, HEATR1, GTF2H4, DDX17, PSPC1, ELOA, RAVER1, KIF23, HDAC2, RBM15, POLR2H, EIF4A3, GTF2I, U2AF1, SNRPF, TUBB, PRPF6, HNRNPA2B1, PRPF19, TOP1, TBC1D2
